Organism: Homo sapiens
Source: miEAA, GO Annotations indirect mature

microRNAs (2):
- hsa-miR-335-5p
- hsa-miR-375-3p

microRNA set: troponin C binding (GO:0030172)
